# cell body fiber (GO:0070852)

Organism: Homo sapiens
Source: miEAA, GO Annotations indirect mature

microRNAs (25):
hsa-miR-519d-3p hsa-miR-302a-5p hsa-miR-30e-5p hsa-miR-4465 hsa-miR-216b-3p hsa-miR-424-5p hsa-miR-30a-5p hsa-miR-1226-3p hsa-miR-1297 hsa-miR-26a-5p hsa-miR-17-5p hsa-miR-5697 hsa-miR-98-5p hsa-miR-30c-5p hsa-miR-218-5p hsa-miR-30b-5p hsa-miR-5684 hsa-miR-26b-5p hsa-miR-20a-5p hsa-miR-20b-5p hsa-miR-6512-5p hsa-miR-30d-5p hsa-miR-106b-5p hsa-miR-93-5p hsa-miR-3159
